nervous system cancer
Homo sapiens, DISEASES (Jensen lab), knowledge channel; confidence from 1 to 5

An organ system cancer located in the nervous system that affects the central or peripheral nervous system.

Identifier: DOID:3093
Synonyms: malignant neoplasm of nervous system
Parent terms: is a organ system cancer; is a Nervous System Neoplasms
Child terms with annotated genes: sensory system cancer (3); peripheral nervous system neoplasm (11); neuroectodermal tumor (15); central nervous system cancer (13)

Genes annotated directly: confidence 5, MedlinePlus (11):
- AADAC (arylacetamide deacetylase)
- ALK (ALK receptor tyrosine kinase)
- BARD1 (BRCA1 associated RING domain 1)
- ERBB2 (erb-b2 receptor tyrosine kinase 2)
- KIF1B (kinesin family member 1B)
- LMO1 (LIM domain only 1)
- MYCN (MYCN proto-oncogene, bHLH transcription factor)
- PHOX2B (paired like homeobox 2B)
- RB1 (RB transcriptional corepressor 1)
- SMARCA4 (SWI/SNF related BAF chromatin remodeling complex subunit ATPase 4)
- SMARCB1 (SWI/SNF related BAF chromatin remodeling complex subunit B1)

Further genes annotated to more specific terms (11):
- CHGB (chromogranin B)
- GLI3 (GLI family zinc finger 3)
- APOE (apolipoprotein E)
- PRL (prolactin)
- NF1 (neurofibromin 1)
- LZTR1 (leucine zipper like post translational regulator 1)
- APCS (amyloid P component, serum)
- CALCB (calcitonin related polypeptide beta)
- CALCA (calcitonin related polypeptide alpha)
- APOA4 (apolipoprotein A4)
- NF2 (NF2, moesin-ezrin-radixin like (MERLIN) tumor suppressor)
